GO term: positive regulation of otic vesicle morphogenesis
Species: Gallus gallus
Database: Gene Ontology annotations
Description: Any process that activates or increases the frequency, rate or extent of otic vesicle morphogenesis.
Identifier: GO:1904120
Synonyms: up regulation of otic vesicle morphogenesis; up-regulation of otic vesicle morphogenesis; upregulation of otic vesicle morphogenesis
Parent terms: is a positive regulation of animal organ morphogenesis; is a regulation of otic vesicle morphogenesis; is a positive regulation of morphogenesis of an epithelium
Regulates: positively regulates otic vesicle morphogenesis
Aspect: biological process
Evidence codes: IEA electronic annotation

Genes annotated directly (1):
- STOX1 (storkhead box 1): involved in, IEA
